Gene set: GFI1B human tf ARCHS4 coexpression
Species: Homo sapiens
Database: Enrichr library ARCHS4 TFs Coexp
Set type: genes whose expression correlates most with the named gene across public RNA-seq samples
Resource: http://amp.pharm.mssm.edu/archs4

Genes (299):
PPBP, THEM5, PTPN18, OR7E36P, ITGB3, SH3BGRL, OSBP2, LAMTOR1, PTCRA, LY6G6F, TM6SF1, PGRMC1, DDX11L1, LY6G6E, GRB14, MAX, RAB8A, UGT2B28, SCGB1C2, INKA1, ILK, DDX11L2, CLEC2L, AC093616.4, AC112198.1,
STOM, PTGS1, TBXA2R, RAB27B, TUBA4A, RGS10, TRIM10, PF4V1, DIMT1, HEMGN, CATSPER1, F13A1, PCYT1B, ZFAND1, RP3-370M22.8, DDX11L16, TSPAN33, CPNE5, GGTA1P, TAGLN2, AP000705.8, GRAP2, RGS18, EMC3, ZNF185,
GSTA6P, SH3BGRL3, ST8SIA6, AVPR1A, SELP, DMTN, ARHGAP18, KEL, NAT8B, CCT6A2P, MYZAP, TMEM40, SLC24A3, CTD-3214H19.16, BBLN, RAP1B, NT5M, AC073850.6, RRM2P3, SKAP2, CCND3, H3C10, AGBL5, EGF, GP1BA,
SPDYC, KIF28P, ICAM4, RSU1, TMEM140, XK, OST4, DDX11L10, FAXDC2, GUCY1A1, RUFY1, CETP, SLA2, ANK1, SMIM1, YIF1B, TP53TG3F, PCGF5, GP1BB, FAM117A, ANKRD55, TRIM40, LMO2, PADI4, EGFL7,
SMPD4P1, CR1L, SLC40A1, RHAG, MPP1, CD226, FECH, H2BC21, RP11-632K20.2, PDZK1IP1, FAM30C, CDC14B, FRMD3, STON2, BEND2, SMIM5, DDX11L9, LGALSL, LIMS1, ICAM2, SH3BGRL2, ZNF542P, TRPC2, P2RX1, CNST,
HBBP1, SLFN14, RABGAP1L, EPB42, LDLRAP1, RP11-544M22.13, AQP10, RP11-142C4.4, WHAMMP3, RAB4A, GUCY1B1, RNF212B, MFAP3L, ANKDD1B, VN1R110P, C12orf76, AP003068.18, KLF1, RPL23AP7, NCOA4, MMD, TLR5, PRKAR2B, PEAR1, XXBAC-BPG32J3.20,
SCGB1C1, TPTEP1, PLAAT1, SVIP, FO538757.2, GP9, MFNG, RGS6, METTL21EP, SLC10A3, UROD, HMBS, LOXHD1, ABO, LYL1, SNAP23, VSIG2, MINDY1, ARHGDIB, CCDC175, TANGO2, GMPR, CABP5, STMP1, TREML1,
BLVRB, GNG11, H2AC6, SLC39A3, LSMEM1, CAVIN2, PIP4P2, EIF2AK1, UBXN11, MPL, GP6, PSTPIP2, IQGAP2, TPST2, NT5C3A, GASK1A, EFHC2, MFSD2B, LIMS3, ABCC4, CMTM5, TMEM91, NDUFAF4P3, LY6G6D, PF4,
HBQ1, CFAP161, SMIM3, ASS1P1, CAT, KIF2A, CTDSPL, CTSA, ERMAP, TRIM58, GCSAML, GIPC3, DDX11L5, AKAP19, DYTN, LEPROT, ARHGAP6, ACER2, PRUNE1, MPIG6B, RP11-1180F24.1, MCUR1, STXBP2, TRAPPC3L, TP53TG3D,
MFSD1, NCBP2L, UBL4A, LANCL3, ENKUR, SRSF8, LYPLAL1, DAMA-236L13.19, OR2W3, TNFSF4, TREML3P, NDUFAF3, MIR1199, DAPP1, CARD19, RP11-142C4.5, EPOR, GLYATL1P1, RP11-578F21.9, LGALS12, TALDO1, HACD4, GATA1, LOC100421166, NFE2,
ZMYND12, F2RL3, PTP4A2P2, SMOX, MLH3, ACRBP, GP5, CXCR2P1, TRBV7-5, UBE2F, AC006116.27, BMP6, SCFD2, MAP3K7CL, OR2B6, SEC14L5, MARCHF2, GPR55, PIP4K2A, GCOM1, E2F6P4, ALOX12, MORC1, FERMT3, CCT6A3P,
ARL6IP5, RHD, HPSE, TFR2, ELOVL7, CA2, VAMP7, EHD3, PPBPP2, CLEC1B, TRAPPC1, MTPN, ITGA2B, TUBA8, ESAM, WHAMMP2, SUSD1, PLA2G12A, CA13, TAL1, PLEKHA8P1, BTK, UCP2, RAB37
